Set: PMC10126922-mmc1.docx-0-ARID2 ARID2
Species: Homo sapiens
Database: Enrichr library Rummagene transcription factors
Study: PMC10126922
Set type: gene sets mined from supplementary tables of open-access papers
Resource: https://rummagene.com/

Genes (25):
- GATA1 (GATA binding protein 1)
- POT1 (protection of telomeres 1)
- FAS (Fas cell surface death receptor)
- LYN (LYN proto-oncogene, Src family tyrosine kinase)
- H1-3 (H1.3 linker histone, cluster member)
- PTEN (phosphatase and tensin homolog)
- HVCN1 (hydrogen voltage gated channel 1)
- SPEN (spen family transcriptional repressor)
- NOTCH3 (notch receptor 3)
- IRF4 (interferon regulatory factor 4)
- PDS5B (PDS5 cohesin associated factor B)
- ZRSR2 (zinc finger CCCH-type, RNA binding motif and serine/arginine rich 2)
- VHL (von Hippel-Lindau tumor suppressor)
- DIS3 (DIS3 exosome endoribonuclease and 3'-5' exoribonuclease)
- ZRSR2P1 (ZRSR2 pseudogene 1)
- BCL2 (BCL2 apoptosis regulator)
- CDKN2A (cyclin dependent kinase inhibitor 2A)
- TAL1 (TAL bHLH transcription factor 1, erythroid differentiation factor)
- KLHL6 (kelch like family member 6)
- BRCA2 (BRCA2 DNA repair associated)
- TNFRSF14 (TNF receptor superfamily member 14)
- CCND1 (cyclin D1)
- EGLN1 (egl-9 family hypoxia inducible factor 1)
- CSF1R (colony stimulating factor 1 receptor)
- SF3B1 (splicing factor 3b subunit 1)
